Organism: Homo sapiens
Source: Harmonizome dataset DisGeNET Gene-Disease Associations
Set type: disease
Association: gene-disease associations curated from genetic association studies
Measurement: genetic association by data aggregation from genome-wide association and other genetic association studies

Genes (39):
- SLC35B2 (solute carrier family 35 member B2)
- LOC102723407 (immunoglobulin heavy variable 4-38-2-like)
- GSTP1 (glutathione S-transferase pi 1)
- TNF (tumor necrosis factor)
- FCER2 (Fc epsilon receptor II)
- CDR2 (cerebellar degeneration related protein 2)
- NOTCH1 (notch receptor 1)
- IL1A (interleukin 1 alpha)
- RTEL1 (regulator of telomere elongation helicase 1)
- NOTCH2 (notch receptor 2)
- CCL5 (C-C motif chemokine ligand 5)
- LOC102724971 (putative V-set and immunoglobulin domain-containing-like protein IGHV4OR15-8)
- MYD88 (MYD88 innate immune signal transduction adaptor)
- MYC (MYC proto-oncogene, bHLH transcription factor)
- CCND1 (cyclin D1)
- IL2 (interleukin 2)
- CCND2 (cyclin D2)
- BCL2 (BCL2 apoptosis regulator)
- LAIR1 (leukocyte associated immunoglobulin like receptor 1)
- IKZF2 (IKAROS family zinc finger 2)
- NAT1 (N-acetyltransferase 1)
- IL1B (interleukin 1 beta)
- IL10 (interleukin 10)
- ITGA4 (integrin subunit alpha 4)
- LOC105379528
- TRAF2 (TNF receptor associated factor 2)
- GSTT1 (glutathione S-transferase theta 1)
- BTK (Bruton tyrosine kinase)
- IL6 (interleukin 6)
- IL3RA (interleukin 3 receptor subunit alpha)
- NOD2 (nucleotide binding oligomerization domain containing 2)
- PRDM1 (PR/SET domain 1)
- ANPEP (alanyl aminopeptidase, membrane)
- IL1RN (interleukin 1 receptor antagonist)
- ZAP70 (zeta chain of T cell receptor associated protein kinase 70)
- TP53 (tumor protein p53)
- AICDA (activation induced cytidine deaminase)
- PIM1 (Pim-1 proto-oncogene, serine/threonine kinase)
- CXCR3 (C-X-C motif chemokine receptor 3)

Gene list: Chronic Lymphocytic Leukemia/Small Lymphocytic Lymphoma
Link: https://www.disgenet.org/browser/0/1/0/C1302547
